Organism: Homo sapiens
Source: Probes & Drugs

Targets (4):
- ADORA1 (adenosine A1 receptor): biochemical pActivity 7.1; cellular pActivity 6.35
- ADORA2A (adenosine A2a receptor): biochemical pActivity 6.23; cellular pActivity 6.95
- ADORA2B (adenosine A2b receptor): cellular pActivity 8.3
- ADORA3 (adenosine A3 receptor): cellular pActivity 4.75

Compound: PD091709
